Organism: Caenorhabditis elegans
Source: WormBase phenotype annotations

Genes whose perturbation gives this phenotype (1):
- kgb-1 (GLH-binding kinase 1): (allele) WBPaper00046151

Phenotype: egg laying response to chemical abnormal
Characteristic response to chemicals with respect to egg-laying behavior varies compared to control.
Identifier: WBPhenotype:0002649
Parent terms: is a chemical response variant
